Organism: Xenopus laevis
Source: Gene Ontology annotations
Aspect: biological process
Evidence codes: IEA electronic annotation

Genes annotated directly (2):
- ampd2.S (adenosine monophosphate deaminase 2 S homeolog): acts upstream of or within, IEA
- ampd3.S (adenosine monophosphate deaminase 3 S homeolog): acts upstream of or within, IEA

Further genes annotated to more specific terms (14):
adsl.L, ampd1.L, ampd1.S, atic.L, atic.S, gart.L, hprt1.L, hprt1.S, paics.2.L, paics.L, paics.S, pfas.S, ppat.L, ppat.S

GO term: IMP biosynthetic process
The chemical reactions and pathways resulting in the formation of IMP, inosine monophosphate.
Identifier: GO:0006188
Synonyms: IMP anabolism; IMP biosynthesis; IMP formation; IMP synthesis
Parent terms: is a purine ribonucleotide biosynthetic process; is a purine ribonucleoside monophosphate biosynthetic process; is a IMP metabolic process
Child terms with annotated genes: 'de novo' IMP biosynthetic process (10); IMP salvage (6)
